Compound: CHEMBL318235
Species: Homo sapiens
Database: DSigDB
Evidence: Therapeutic Target Database

Inhibitor (9):
ADRA1A, ADRA2A, ADRA2B, ADRA2C, DRD3, HRH1, SLC6A3, SLC6A4, TACR1
